# OE21

Organism: Homo sapiens
Source: Harmonizome dataset COSMIC Cell Line Gene Mutation Profiles
Set type: cell line
Association: gene-cell line associations by mutation of gene in cell line
Measurement: gene mutation by data aggregation

Genes (373):
ABCA13, ABCA4, ABCA5, ABCA8, ACO2, ACP6, ACVR1, ADAMTS10, ADAMTSL2, AIF1L, AKAP11, AKR1C3, AKR7A3, ALG11, AMY1C, ANG, ANKRD17, APOB, ARHGEF11, ARHGEF18, ARID1A, ASCL4, ASH1L, ATAD2B, ATP11C,
AXL, BCR, BRWD3, BSPRY, C1QTNF9, C3, CACNA1B, CAND2, CAPN3, CAPN8, CASR, CATSPERG, CCDC18, CCDC40, CCT4, CDC40, CDH12, CEACAM1, CEP250, CHML, CHRM4, CIC, CKMT1B, CLDN22, CLEC2A,
CLEC4E, CMIP, CNNM3, CNTN5, COL17A1, COPG1, CSMD3, CYP39A1, DCDC1, DDI2, DDX20, DELE1, DENND1C, DERL1, DGCR6L, DHX32, DMGDH, DMWD, DNAH11, DNAH3, DNAH5, DNAJC13, DOCK6, DOK1, DOK5,
DRAM2, DST, EBF1, EED, EP400, EPB41L5, EPHB2, ERBB3, ESPN, ESYT2, EYS, FADS1, FAM135A, FAM135B, FAM13B, FAM169A, FBXO31, FER1L6, FGGY, FLNC, FLRT1, FOXJ2, FRMPD3, FUBP1, GABRG2,
GALNT6, GART, GIPC2, GLI2, GNPDA2, GPA33, GPATCH1, GPR180, GPR68, GRID1, GRIN2A, GSE1, GTF2H1, H2BC17, H2BC21, HEATR5B, HKDC1, HMBS, HSPE1, IFI27L2, IGF2, IGSF1, ING5, IPO13, ITPRID1,
KAT6B, KCNIP4, KDM4D, KHDRBS2, KIF20B, KIF2B, KIF2C, KIR3DL2, KLHDC8B, KLK3, KLRC1, KMT2A, KMT2C, KRT5, KRTAP19-3, KRTAP5-8, KTN1, L2HGDH, L3MBTL4, LANCL1, LARS1, LHFPL3, LRCH1, LRIG3, LRRC8A,
LRRK1, LRRTM1, LRTOMT, MACROH2A1, MAGEE2, MAP2K2, MAP3K7, MAP4K1, MAP4K3, MAP9, MATR3, MC2R, MDGA2, MDN1, MEGF8, MFSD12, MIEF2, MKX, MMRN2, MNDA, MTRR, MUC12, MUC16, MUC20, MUC5AC,
MUC5B, MYH2, MYLK, MYO16, MYO1D, MYO1F, MYO9A, MYOT, NAA20, NALCN, NBAS, NBEA, NCAM2, NDUFA10, NEB, NEBL, NEDD4, NETO1, NEU2, NFE2L2, NFIL3, NGLY1, NKAIN2, NMT1, NOC3L,
NOL11, NOTCH1, NSD2, OPRL1, OR2T10, OR4C3, OR51E1, OR52I2, OR5F1, OR5W2, OR9A2, OSBPL10, PARP15, PCBP2, PCDH7, PCDHA2, PCDHAC2, PCDHB18P, PCK2, PCLO, PDE10A, PDE4B, PDHA2, PDX1, PELO,
PFDN1, PHF10, PHGDH, PHYKPL, PIKFYVE, PJVK, PKN1, PLA2G4F, PLXNB2, POLL, POLR3B, PPARGC1A, PPFIA2, PRMT7, PRRC2B, PTCD2, PTGIS, PTPRS, PTPRU, PYGO1, QRSL1, RAB3GAP1, RACGAP1, RARS2, RASGRF2,
RBBP4, RBFOX1, RBM15, RBM38, REPS1, RGS12, RIF1, RIMS2, RIPK2, RLBP1, RNF111, ROS1, RPL22L1, RRAD, RUNX1, RWDD2B, RXRA, RYR3, SDCBP, SDF4, SDK2, SEC24A, SENP6, SENP7, SETBP1,
SEZ6L, SH3PXD2B, SHB, SIRAL1, SLC10A1, SLC15A4, SLC16A10, SLC17A1, SLC25A23, SLC8A3, SLC9A4, SLCO3A1, SLMAP, SLX4, SMAP2, SNX21, SP1, SP140L, SP4, SRPK2, ST3GAL6, STAT4, STIM1, STK31, SUGT1P3,
SYNE1, SYNGR2, TACC2, TANC2, TARBP1, TBC1D4, TBX18, TEX15, TEX2, THADA, THNSL2, THSD7A, TIMM50, TINAG, TLE4, TM4SF4, TMC8, TMED9, TMEM132C, TMEM150B, TNS4, TOR3A, TP53, TRIM10, TRIM28,
TRIM51, TRIO, TRIQK, TRMT61A, TRPM3, TRPM8, TSGA13, TTC3, TTN, TXN, UBE2Q2, UBE4A, UBOX5, UBR1, UBR4, UGT1A6, UNC13C, URB1, USP36, USP42, USP44, UST, VPS33A, VPS35, VPS8,
WDR11, WDR72, XDH, ZBTB24, ZC3H8, ZDHHC3, ZIC4, ZKSCAN1, ZNF202, ZNF227, ZNF229, ZNF23, ZNF263, ZNF347, ZNF354A, ZNF391, ZNF573, ZNF598, ZNF679, ZNF692, ZNF770, ZNF804B, ZUP1
